PMC9388621-41598 2022 17111 MOESM1 ESM.xlsx-DOWN M3-symbol
Homo sapiens, Enrichr library Rummagene signatures

Study: PMC9388621
Set type: gene sets mined from supplementary tables of open-access papers
Resource: https://rummagene.com/

Labelled down (1051):
KCTD17, LNPEP, CA5B, CIRSR, PTPRU, PLSCR4, TBC1D15, NUPR2, MOSPD1, DHRS3, IQCE, CIART, SLC7A8, SMARCD1, SREBF1, PLCXD3, FBXO2, MAT1A, PCNX4, C4B, PRR15L, DNAJC6, KRTAP9-7, CD19, GHR,
DNAJC12, SFMBT2, ARHGEF25, EHHADH, SESN1, DIPK2A, TMEM220, PIK3IP1, FITM1, CCDC57, MBP, GAL3ST1, LAMA2, ST8SIA1, PAK3, PIERCE2, PCCA, ENPP1, TTLL10, IGIP, ABCC5, KRT72, CRIM1, GFRA1, PCDH18,
POSTN, KRTAP9-3, TCF12, EPHX2, TPPP, CYFIP2, SPRY2, FA2H, SLC45A4, RBP4, ADHFE1, ADIG, SUN2, SLC34A2, ABCA6, GSTT2B, KANK2, PLIN2, NEK6, ATP6V1B1, CPNE8, NUPR1, SCGB2A1, KRT8, ANK3,
SLC22A5, LONRF1, FHOD3, BAMBI, PPP1R36, SGK2, MACROH2A2, SFMBT1, TCTA, EFCAB7, ANKH, VIPR1, SECISBP2L, MLYCD, EFNA5, NR3C1, F3, CALB1, HACD3, HSPB6, DZIP1L, ANGPTL1, ABR, PDZK1, UTRN,
PDK2, LCN2, CLDN3, CCND3, ACE2, MYCN, AKR1C3, NFE2L3, ACAD8, LIN7B, SENP7, RRAD, TXNIP, ALDH3A2, AXDND1, WFDC2, RASEF, GPRC5D, FGF18, SLC39A2, EPB41L3, TLN2, MCF2L, BEX2, LYST,
TTC7A, LRRC17, GRB14, TCTN2, PTCH1, ASH1L, ELF5, KCTD6, KRT25, CTPS2, LDOC1, IL1R2, PLEKHF1, CR2, CGNL1, CEACAM6, POR, KRTAP12-2, SLC19A3, PLA2G6, RBL2, KRT82, SERPINE2, SELENOP, MST1,
SP140, FBXO21, WIF1, HACD2, TEX264, GNG4, NFAT5, PCCB, TESK2, NDRG4, LDAH, SYNE2, CEP126, BEX1, S1PR1, CD300LG, KRT33A, SFRP5, PLN, KMT5B, EFNA4, SORBS3, CCDC191, CAT, APOD,
CEACAM5, LPAR2, MZF1, MFAP5, FIBIN, RNF34, NR1D1, STARD5, ASAH1, CRNN, FGFBP1, UHMK1, CES3, PLXDC2, AKAP12, ELOVL3, ID4, SLC10A5, TRIM65, UNC93B1, HSD17B11, PTDSS1, KCNMB1, HSD17B13, MKS1,
GPRIN2, AMOT, PSG6, CALCOCO2, CEACAM7, TENM4, ABCG2, SLC29A1, PSG4, ICE2, SLC6A1, AKR1C2, KRT15, MITF, SULT1C4, MUSTN1, FLNC, GPAM, LGR4, MLF1, SCGB2A2, FAH, AMACR, RBM38, SPP1,
ATG13, MCFD2, RYR2, LMOD1, CDK3, PDZD2, DNAI7, COX15, MYH11, RNPC3, RNF157, CES4A, ZMIZ2, USP2, BMAL1, WDR59, LY6E, CHST1, KRTAP1-4, ETV5, CAMTA1, TMEM109, ADAMTSL4, PAQR3, TCAIM,
REV3L, GABARAPL1, ZFP36L2, GABARAPL3, RHBDD2, ADGRD1, BCL6, ACVR2B, THNSL2, PDE4A, ITPRID2, TCAF1, JDP2, SULT4A1, RNASE4, BCL7A, NAMPT, SETBP1, LPP, DEPP1, FGF2, B3GALT4, ACOT1, BHLHE41, AKAP8L,
ARHGAP6, CLMP, ANKRD27, RASD1, SRM, PHLDB1, NPAT, CEP112, TSACC, NRGN, PEX16, SORL1, KLHL22, MCRIP2, PEG3, ODAD4, PIGZ, AGTR1, MALT1, RTKN, ACOT7, SH3BGR, IRAK1BP1, SMARCD2, S100A3,
NECAB3, PCNT, SGPL1, MUC15, FGF22, CREG1, TSGA10, FAM13C, KMT2A, SCN4B, SIRT3, ZMYM4, TRIM36, CKM, ISOC1, NPNT, FCSK, FAIM, TET1, CYP2B6, MOXD1, DAPP1, PSAPL1, OTOR, GCNT4,
ORMDL3, PSG3, NKAPL, CLMN, ANGPT4, SLC25A33, WASF3, GATA3, PTGDS, JADE2, LY75-CD302, ACOT2, MNMIP1, CLDN10, CPM, CERS5, LRATD2, ATP13A4, PDCD7, GAS6, EPHX3, ANO3, PIKFYVE, PPARGC1A, KIT,
PENK, MGST2, LCAT, NUDT12, FXYD1, CREBRF, PPP1R9A, RASSF9, SPTBN1, PLA2G4B, B4GALT6, MERTK, TCF7L2, KRTAP9-8, GLT8D2, CAVIN4, TMEM107, ALMS1, GPN3, AK4, MTUS1, ACER3, SMARCD3, SLC60A1, CHRDL1,
ITPR1, KRT81, ADAMTS19, PLA2R1, TTC28, AS3MT, AASS, MT4, LPIN2, KIF27, ZNF148, TFAP2B, RNF150, ZEB2, SLC35D3, MAOA, SPATA7, APLF, MLPH, SLC16A11, CLDN1, COCH, GPM6A, NOD2, DSG2,
BCAT2, ECHDC1, KLHL24, FKBP15, ZNF608, ST3GAL5, FAM234A, C4BPA, PLPP4, PALM, KRT86, TNS1, BRD3, PCBD1, UGT1A1, ACAT1, CLU, VIPR2, ERCC5, ERMP1, CYP27A1, TGFBR3, NAALADL2, TTC39B, RBPMS2,
SHPK, VTCN1, TMEM268, C1QTNF7, PTGS1, ZNF652, DYNC2I1, PRG4, NFIA, CDK18, PATZ1, TSC22D3, CERS4, ROBO2, FAM234B, APOA1, MYLK, RHPN2P1, URAD, IFT81, HSPB2, CMYA5, CDKL5, GNAL, CPE,
ENDOV, LVRN, GNPTAB, ZNF263, KHK, DLK2, DOP1B, TARS3, SRD5A3, LGI1, THRSP, ECH1, KRTAP9-9, MMP7, MYB, KLHDC3, SCUBE2, MTHFR, CPVL, HSD17B12, ZNF438, POGZ, CRAT, TMEM43, CEP85L,
CHODL, CXCL12, DAPL1, CRISPLD1, GABRP, SCARB1, NXPE3, ANXA9, PRDM8, LRRN4CL, KRT28, TATDN1, CA4, PDLIM3, FAM167A, SRCIN1, SLC6A20, CBX6, PGAP4, ITGB3, MYOM1, CHD6, FAR2, PLCB4, ADSS1,
PXMP4, GDAP1, ZNF318, LIFR, ARHGEF28, NOVA1, PTGIS, ATP13A5, EMC9, SMPD1, S100A13, TBXA2R, COL6A2, RHPN2, SERPINB10, KMT2C, KRTAP9-4, SLCO3A1, KRTAP3-1, MLLT3, FMO3, OCLN, SORBS2, DNAJA4, SLF1,
FST, CYP26B1, SLC25A34, ST3GAL6, CYP17A1, ACY1, SOX5, TIMP3, PLA2G7, IZUMO4, MTARC2, IQGAP2, GJB4, TACC1, LYSMD2, MOSPD2, BOC, ATF3, GALNT15, DBP, FRY, SLC6A15, ADCY2, PDZRN3, KANK4,
SGPP1, NGEF, ADGRL1, CCL26, ARHGAP10, SNAPC4, KRT75, WDR81, CPA4, OSR2, IKZF2, KDSR, LRBA, JPH1, PIGR, ABCA5, MEDAG, TMBIM6, RXRA, CBY1, GPR37, XPC, CCN5, ACSS1, MPIG6B,
PLA2G2F, IL38, PHF1, AOX1, PDE1A, LMAN2L, FCHO1, HEPHL1, PLCE1, SYT1, LHFPL5, IL20RA, C2CD2, PPFIBP2, ACVR2A, FAM181B, CYP11A1, ACSL1, RETREG1, LIX1, PPARG, MSANTD2, HDAC11, DECR1, CPED1,
GOLGA7B, PLPP6, TUBA8, LMBRD2, AADACL3, REEP5, C4B_2, SPOCK2, LGI4, ACSBG1, NTRK3, FABP9, CEACAM1, AFF1, NKIRAS1, AKAP7, CATSPERG, BTC, SPR, GNE, PGM5, SLC30A3, FBXO44, SOAT1, CAPN5,
ITGA7, RNF43, ITPKB, CD200, GIGYF1, TPP2, PLTP, KRT18, SLC25A20, DDHD1, TBC1D32, PDZK1P1, PLAC9, ZNF853, BEND5, FCGRT, DPYSL2, NPY5R, VRK3, PI16, SLC26A7, BCL9L, SLC9A2, SLC15A1, TLE2,
ACTG2, KCTD4, KRT26, SLC6A4, IRX4, PTPRD, ADGRG6, CCSER1, FGF13, PRKAB1, PSPH, ARSK, ARSB, CPEB3, CRTAC1, SDR39U1, NFIB, KRT85, CAV1, URGCP, ENPP4, C4A, FAM13A, PRODH, EPCAM,
INHBB, NPR3, ZNF575, ZNF8, ISLR, TELO2, SLC40A1, PIK3R1, PLP1, FGF21, METTL27, OSBPL1A, PRPF40B, HOXC8, CBLN2, RNF169, ABHD1, THEM5, POPDC3, FZD4, CCDC77, RBM24, RILP, PDLIM4, LIPM,
NOSTRIN, ABHD5, TMEM200B, GCNT1, KRT32, AMIGO2, MGP, TMCC3, PLEKHH2, TDO2, PSG1, GRIA3, GK5, ZFP62, IQSEC1, ADORA1, NUP210, KRT35, FGL1, EPHX1, FMO2, KDM7A, SLC35F3, MAP1B, NIBAN1,
PARD3B, PRPSAP1, RORC, CLSTN3, CPEB1, PROCA1, KRT7, CCNQ, NOS1AP, SLC46A1, CST6, NUDT6, COQ8A, EYA1, AKR1C4, CLDN8, ACSS2, BMX, GPR173, NPTXR, TANC1, CYB5R3, TJAP1, RTL5, KRT79,
LY75, HSD3B1, ZNF667, IQCK, DST, DES, ZFYVE27, ZNF362, RAMP1, SLC22A17, ITGB7, KLHL26, CD55, SPRY1, ALDH2, SLC25A22, RPS6KA5, SLC25A23, KAT8, MIA, FASN, LZTS2, SMIM5, RXRG, ADGB,
IP6K2, CYP8B1, EFHD1, ETNPPL, KRT40, MEOX2, NFATC1, IRAK2, GCDH, SSPN, FAT4, ABTB1, EPHB1, CSPP1, ACKR4, PDK4, PPP1R1B, JPH4, MCCC1, RRAGD, ZNF22, ACYP2, CALHM4, ZBTB16, MST1L,
NFYA, ASPH, EZH1, DMAC2L, SEPTIN6, HEY1, GJB3, EMB, ECI2, CHRNE, PKN1, CIDEA, MCEE, CCDC30, GSPT2, KLF15, MMP16, JMJD7-PLA2G4B, SP140L, FBP1, MBOAT2, ECHS1, HAL, PSG7, LRRN2,
IGFBP1, ANGPT2, CNN1, APOE, CRACD, HES2, ENTREP1, HIVEP1, BMP4, PTGR3, RDH16, ZNF784, PLBD1, VEGFD, PHYHIP, ADD3, PCSK4, ACAD9, PSG8, NME4, KRTAP11-1, DDAH2, IRX6, CERS2, MPZ,
LFNG, ZNF395, ITPR2, PKIB, MYOC, RAB27A, PSG9, DIPK1B, PON3, KRT19, NEDD4L, NAA16, ATG14, VPS13B, FGF10, EGLN3, ATP1A2, LGALS4, PEX3, CGN, CNTFR, HOXA7, PCOLCE2, CALCA, PPP1R14A,
FMO5, GLUL, ARMC12, ZBTB4, TMEM260, NFIX, GSTT1, MAB21L4, KRTAP12-3, RORA, SYNM, GPC4, KRT27, DYRK1B, GPR155, SLC43A1, FAM228B, ZDHHC9, TPD52L1, ABHD12, CTTNBP2, GSN, SLC16A7, ZNF689, ACSM1,
HACL1, TSKU, LTF, BBOX1, GRB7, MOGAT2, MGLL, LARGE2, RRAGB, ARRDC3, PTCH2, DYNLRB2, HSD3B2, KRT84, ALDH1A1, PMM1, ELOVL7, LAMB2, EPS8L3, GUCY1A1, NEUROD2, HADH, MARVELD3, GPNMB, ACSS3,
GPD1L, AKR1C1, KRTAP3-3, ADGRG1, ASB11, HEATR5B, CDKL2, LENG8, CLDN5, SLCO2B1, ZC3H6, MBOAT7, CFH, PDE6D, CCDC9B, CD109, PHGR1, PRLR, NPDC1, FKBP5, HOXA5, FYB2, TRIM2, PADI3, FHL1,
SERPING1, SARDH, CREB5, DYNC1I1, CDCA7L, CSPG4, AGMO, KLF11, NEK7, SHROOM1, KRTAP9-2, ALCAM, ZKSCAN8, POLR3GL, TLCD1, KRTAP1-5, TIPE1, UST, SOD3, SYNE1, GJB1, NGFR, GATM, ZNF609, ACOX2,
RUSC2, KRTAP1-1, SLC1A3, ATP11C, ACO1, PTN, TCHHL1, CITED2, ENPP3, LHX2, CHD1L, SCRN3, CD36, PER1, FITM2, PHYHD1, CEP128, ALDH1L2, SACK1D, OTX1, ALAD, THRA, ACSL3, SULT1C3, GFRA3,
PRKAR1B, VPS13D, CDR2, ZDHHC1, SETMAR, IQANK1, SATB1, SLC27A4, SPEF2, HNMT, IL34, SYBU, USP28, KRTAP9-6, LIPK, MGST1, RSPO1, HSPB7, INO80D, UBXN7, RAB15, ABCA1, SEC14L4, PIK3C2G, RIC3,
CHPT1, KRTAP1-3, TMOD2, RADIL, PMP22, KRT74, AK4P3, TLR5, GSTT2, PTER, ADGRA3, PDLIM2, DGAT2L6, OSR1, GGACT, CROT, CSNK2A2, MMUT, ST7L, PDK3, LY6G6D, SHISA2, B3GALT2, MCTP1, ROGDI,
RMDN3
